glutamate-tRNA ligase activity
Canis lupus familiaris, Gene Ontology annotations

Catalysis of the reaction: ATP + L-glutamate + tRNA(Glu) = AMP + diphosphate + L-glutamyl-tRNA(Glu).

Identifier: GO:0004818
Synonyms: glutamyl-tRNA synthetase activity
Parent terms: is a aminoacyl-tRNA ligase activity
Aspect: molecular function
Evidence codes: IBA biological aspect of ancestor; IEA electronic annotation

Genes annotated directly (2):
- EARS2 (glutamyl-tRNA synthetase 2, mitochondrial): enables, IEA; IBA
- EPRS1 (glutamyl-prolyl-tRNA synthetase 1): enables, IEA
